SOX2 (SRY-box transcription factor 2)
Homo sapiens, ChEA3 tissue library, lung

Content: genes co-expressed with the factor in samples of this tissue

Co-expressed genes (300):
TP63 NTS FOXE1 SOX21 NTRK2 RP4-667H12.4 FETUB KLF5 PKP1 UGT1A7 GSTA1 PTPRZ1 QTRT1P1 NPSR1 OSBPL9P2 GSTA8P PRR23D2 PRR23D1 RP1-152L7.5 IGSF3 SLC9A2 FOLH1 GBP6 CERS3 IGHV2-26
NFE2L2 TUFT1 GSTA9P LRRC4 PGAP1 FOXA1 USP9YP19 ABCC5 GRHL3 SACK1B XKRYP6 PGLYRP3 PAX9 OSBPL9P3 ABCA13 IGHV3-20 HOOK1 IGHV4OR15-8 RPL7P31 RASSF9 SACK1C RAPGEFL1 NECTIN1 CYP26A1 UPK1B
PERP MARK1 TET3 FGFR2 CLDN1 SUSD4 ADAMTS20 GRHL2 SERPINB13 POF1B SPAST RPRM ENSA TMPRSS4 STRBP TCF20 DIP2B MUC20P1 KIAA1671 DSC3 KIF21A SLC20A2 FAM117B CALML3 DSG3
TBL1XR1 SPRR3 IRF6 LNX1 SLC2A12 STOX1 ZBTB7C ARHGAP5 SOHLH1 CLCA2 TTC9 PCDHB17P ADH7 KRT15 BMF CDC50B GOLPH3L ALDH8A1 CKMT1B IGFBP2 KCNMB2 ZNF750 BP-2171C21.6 PTBP3 ESRP1
ATP11B MYO5B SORL1 AC012501.3 DIPK2A PLD1 BAZ1A RP11-44K6.5 ARHGEF4 GAGE12C GAGE12D PAK6 DLG1 JUP FXR1 IDO2 HECTD1 SLC6A8 NSD3 GCLC SNX6 PTGFRN SESN3 SETDB1 ILF2
EPN3 MRAP2 SDK1 IGF2BP2 ZNF687 REPS1 VPS72 IL36RN SPTBN2 RP11-350D17.3 IGKV2-28 SIX4 CYP1A1 FXYD3 RP11-629O19.1 PAK5 KB-1582A10.1 PPFIA1 KLHL13 BCL11A GALNT3 ALCAM SDC1 IQCB1 BRMS1L
GPR149 SPINT1 ACAP2 PAK1 PRKD1 KRT78 COCH ILDR1 NR5A1 MFSD6L PKP4 EPB41L4B DSG2 NUP50 CGN CSTA AC013442.1 TSHZ2 NECTIN4 VSNL1 U2SURP SLC25A36 CELSR1 PLA2R1 MUC4
PIP5K1A RP11-443P15.2 SLC39A1 POGZ CDC42BPG RP11-231E6.3 PSMB4 RP11-393K19.1 PLEKHA7 DVL3 HES1 ARHGAP8 ADGRL1 MAGEF1 TMTC3 GJB6 ARTN ZDHHC23 CDH1 MAGEA11 FAT2 CYP2S1 LARGE2 JPT2 CUEDC1
RYK PRORP CKMT1A SCNN1A KIAA1217 SORD MFN1 PRR14L STRN TPRG1 SLC44A1 UBXN7 LRRC1 SOWAHB MPPED1 RAB25 CNTNAP2 LRP5 ZNF663P HS6ST2 EYA2 TOPBP1 SLC9A3P2 FZD6 PRKCI
EDC3 RCC2 RPS27 LSG1 DNAJC19P5 CHODL BCL9 KRT4 TRPV4 SRP54 B4GALNT3 ADAM23 RNF217 MMP12 POTEF PUM2 RFX7 TULP4 FMO6P IVL LRRC8A XXYLT1 TMPRSS13 PSMD4 NKX1-2
PPM1H CTD-2566J3.2 CELSR2 OAT TARS2 TENM4 ARHGAP32 SNX18P8 RPL41 BICD2 NHS SAMD12 RBBP8 TDRKH DHX40 LRRN1 IGHV7-40 CEP290 RPL35A CERS6 MIB1 BSPRY IGHV1-3 F11R CBY2
KDM3A TBC1D3 CILK1 SGPP2 RIPK4 SMARCC1 PRRG4 CAPNS2 TMPRSS11A AC006262.11 USP9YP20 KCNH8 EIF2B5 AC018641.7 RPRD2 EPHA7 FOXK2 TOX3 TRAF4 PI4KB RMI2 GSK3B RALGAPA1 MRPL9 ST6GALNAC1
